Organism: Danio rerio
Source: Gene Ontology annotations
Aspect: biological process
Evidence codes: IBA biological aspect of ancestor; IDA direct assay; IEA electronic annotation; IGI genetic interaction; IMP mutant phenotype; ISS sequence or structural similarity

Genes annotated directly (29):
- adamts9 (ADAM metallopeptidase with thrombospondin type 1 motif, 9): acts upstream of or within, IMP PMID:26963759
- nkx2.2a (NK2 homeobox 2a): acts upstream of or within, IMP PMID:17335795; IMP PMID:19759004; IMP PMID:21750032
- rgs4 (regulator of G protein signaling 4): acts upstream of or within, IMP PMID:21911471
- septin15 (septin 15): acts upstream of or within, IMP PMID:27114183
- slc30a8 (solute carrier family 30 member 8): acts upstream of or within, IMP PMID:26963759
- ankrd55 (ankyrin repeat domain 55): acts upstream of or within, IMP PMID:26963759
- zgc:153115 (zgc:153115): acts upstream of or within, IMP PMID:26963759
- gck (glucokinase (hexokinase 4)): acts upstream of or within, IMP PMID:26963759
- hnf4a (hepatocyte nuclear factor 4, alpha): acts upstream of or within, IMP PMID:26963759
- ascl1b (achaete-scute family bHLH transcription factor 1b): acts upstream of or within, IMP PMID:23835295
- hoxc3a (homeobox C3a): involved in, IEA
- gckr (glucokinase regulator): acts upstream of or within, IMP PMID:26963759
- ide (insulin degrading enzyme): acts upstream of or within, IMP PMID:26963759
- apc (APC regulator of WNT signaling pathway): acts upstream of or within, IMP PMID:15358764
- notch2 (notch receptor 2): acts upstream of or within, IMP PMID:26963759
- cdkal1 (CDKAL1 threonylcarbamoyladenosine tRNA methylthiotransferase): acts upstream of or within, IMP PMID:26963759
- smo (smoothened, frizzled class receptor): acts upstream of or within, IMP PMID:11900460; IMP PMID:18410733
- hnf1ba (HNF1 homeobox Ba): acts upstream of or within, IMP PMID:26963759
- isl1a (ISL LIM homeobox 1a): acts upstream of or within, IMP PMID:23518338
- neurod1 (neuronal differentiation 1): acts upstream of or within, IMP PMID:23835295
- nkx6-2 (NK6 homeobox 2): acts upstream of or within, IGI with ZFIN:ZDB-MRPHLNO-100609-7, ZFIN:ZDB-MRPHLNO-100610-1 PMID:20122912; IMP PMID:20122912
- dachb (dachshund b): acts upstream of or within, IMP PMID:20869363; IMP PMID:33449448
- wnt5b (wingless-type MMTV integration site family, member 5b): acts upstream of or within, IMP PMID:16246260
- shha (sonic hedgehog signaling molecule a): acts upstream of or within, IDA PMID:11900460; IMP PMID:11900460
- fitm2 (fat storage inducing transmembrane protein 2): acts upstream of or within, IMP PMID:26963759
- wfs1b (Wolfram syndrome 1b (wolframin)): acts upstream of or within, IMP PMID:26963759
- rfx6 (regulatory factor X, 6): acts upstream of or within, IMP PMID:20040487 | involved in, IMP PMID:20040487; IBA; IEA
- hoxc8a (homeobox C8a): acts upstream of or within, IGI with apc PMID:15358764
- rfx3 (regulatory factor X, 3 (influences HLA class II expression)): involved in, ISS

Further genes annotated to more specific terms (12):
- gcga (glucagon a)
- pax6a (paired box 6a)
- insm1a (INSM transcriptional repressor 1a)
- myt1b (myelin transcription factor 1b)
- cdx4 (caudal type homeobox 4)
- lepr (leptin receptor)
- glis3 (GLIS family zinc finger 3)
- arxa (aristaless related homeobox a)
- insm1b (INSM transcriptional repressor 1b)
- pax6b (paired box 6b)
- ins (preproinsulin)
- dhps (deoxyhypusine synthase)

GO term: endocrine pancreas development
The process whose specific outcome is the progression of the endocrine pancreas over time, from its formation to the mature structure. The endocrine pancreas is made up of islet cells that produce insulin, glucagon and somatostatin.
Identifier: GO:0031018
Parent terms: is a animal gross anatomical part developmental process; part of pancreas development; part of endocrine system development
Child terms with annotated genes: type B pancreatic cell differentiation (22); pancreatic A cell differentiation (8); pancreatic D cell differentiation (4); pancreatic epsilon cell differentiation (2)
